Organism: Homo sapiens
Source: ChEA3 tissue library, colon
Content: genes co-expressed with the factor in samples of this tissue

Co-expressed genes (300):
NEDD9, PRRG3, RP11-325O24.5, LPAR4, AMH, HAS3, STAG2, PSG2, IRX4, NPM1P40, FGF23, PTH2, ASIC3, RHPN1, HES4, FAAHP1, TRIML2, TCF25, KRTAP2-2, SPEM2, RTN4RL2, KHDC1L, HIGD1AP4, CSAG3, RTBDN,
RPS6KA6, ZDHHC11, KLC3, SHISA8, PHLDA2, FOXC1, YJEFN3, TNNI3, DNAAF3, ANKRD19P, FSD1, KCNH3, NKX2-8, DMKN, KRT10, SLC22A31, SPDYC, RP11-114H23.3, GRIN2D, AC132008.1, FTH1P19, CGB7, BTBD9, LMTK3, HGS,
CSAG2, HS3ST1, ISYNA1, GTSF1, KLHL17, BAIAP3, KHSRPP1, CFAP77, C2CD4C, MSLNL, CST6, SLC4A11, SOCS5P2, RP11-38O23.4, HOXC9, HMG20B, CLDND1, GABRD, CPNE7, RP11-927P21.4, GPAT2, PI4KA, VWA5B2, RP11-810D13.1, UCN,
NPW, ARHGEF19, CDC37, KRT10-AS1, GPR87, EIF4A3, PTOV1, ZNF503, CPLX1, GSTT2, ICAM5, FGF17, MROH6, EPOR, MRPL38, KRTAP4-12, TNNT1, LHX2, CDH24, UBE2S, HSF1, BOP1, PITX3, RP11-1079J22.1, TMEM151A,
CBARP, PLEKHH3, CCDC63, ADGRB1, RHBDL1, CT45A7, SOX4, PRR22, FAM171A2, TMEM59L, UBL4B, MAST1, ATP2A1, QRICH2, KCND1, TRBV8-2, DKK1, MALSU1, LRAT, WNT3A, NICOL1, KREMEN2, IER5L, CYP4F22, PAX2,
CTB-60B18.23, GAL, RECQL4, MRPL40P1, SLC4A3, KIFC2, MAP2K7, FBXO44, LRTM2, PCNPP3, CILP2, PI4KAP2, PAQR6, MSX1, LHB, OTX1, ACD, C19orf81, CPNE9, RAB12, DBNDD1, P2RY11, PERM1, FSCN1, SYT3,
MAD2L2, CLPP, IGF2BP3, ARHGAP40, PRAME, ADM5, TNFRSF18, RING1, ATP5F1D, TP73, PLK3, NMU, PAK6, KLC2, PPP1R13L, ZDHHC8, IRF2BPL, TUBB4A, CFAP144P1, DMBX1, WHRN, RP11-240G22.1, CDT1, BAIAP2, XAB2,
NPM2, PYDC1, DHX30, CRLF1, KAT7, ALOXE3, ZIC2, DPF1, BCL2L12, RP11-8L18.2, PABPC4, WRAP73, PRRT4, ANKK1, CTU2, SCAMP4, ADAMTSL5, ELOBP4, B4GALNT1, FBXL16, ATAD3A, RP11-431K24.2, NDUFAF8, RP1-308E4.1, MATN4,
NTN5, CCDC124, TBC1D3P7, LCAT, LMX1B, RGL3, SARS2, TAF1C, TONSL, ARL14EPL, PSMC5, TEX19, KCNK9, CBX4, TUBG1, PLEKHG5, KRTAP2-3, NCAPH2, MAFIP, PKMYT1, NR1D1, ATAD3B, ELOVL3, EXOSC4, FZR1,
TRMT1, RASGEF1A, SAMD1, NKD2, NPLOC4, GRIN1, FAU, MED27, KCNQ2, TAF9P3, PLEKHN1, NEUROD1, CSF2RBP1, NAT14, TRIM74, TOP3B, NUTF2, SLITRK4, MAP3K12, RP1-85D24.1, CATSPERQ, LARGE2, GTF2H4, TNFRSF12A, NXPH4,
CDH15, TMEM132A, NARF, POLRMT, RPRML, LCE1C, PIDD1, ANAPC2, CHTF18, SYNE4, FOXD4L4, MAPT, BRSK1, SAT1, TROAP, MVB12A, SCX, SLC68A1, SLC25A19, CGB2, FOXD4L3, C5orf63, RP11-411B6.6, LTBP3, PCDH9,
SYMPK, EGR4, KLF16, MIER2, CDK10, GDPD5, IER3, FBXL6, SREBF1, XXBAC-BCX105D18.9, SLC39A3, RP11-318G8.1, MFSD12, RP11-88I21.1, BAG3, UFD1, KLK8, ZNF579, SLC45A1, COL20A1, HEXIM1, FGFRL1, SIN3B, TAS2R1, TEKT4

Transcription factor: MAFF (MAF bZIP transcription factor F)
